GO term: regulation of exosomal secretion
Species: Homo sapiens
Database: Gene Ontology annotations
Description: Any process that modulates the frequency, rate or extent of exosomal secretion.
Identifier: GO:1903541
Synonyms: regulation of exosomal secretory pathway; regulation of extracellular vesicular exosome secretion; regulation of secretion of exosome
Parent terms: is a regulation of exocytosis
Regulates: regulates exosomal secretion
Child terms with annotated genes: negative regulation of exosomal secretion (4); positive regulation of exosomal secretion (15)
Aspect: biological process
Evidence codes: IMP mutant phenotype

Shown not to apply (2):
- CHMP3 (charged multivesicular body protein 3): involved in, IMP PMID:22660413
- CHMP6 (charged multivesicular body protein 6): involved in, IMP PMID:22660413

Further genes annotated to more specific terms (17):
- ATP13A2 (ATPase cation transporting 13A2)
- ATP9A (ATPase phospholipid transporting 9A)
- CHMP2A (charged multivesicular body protein 2A)
- HGS (hepatocyte growth factor-regulated tyrosine kinase substrate)
- IFNG (interferon gamma)
- PDCD6IP (programmed cell death 6 interacting protein)
- PRKN (parkin RBR E3 ubiquitin protein ligase)
- RAB7A (RAB7A, member RAS oncogene family)
- SDC1 (syndecan 1)
- SDC4 (syndecan 4)
- SDCBP (syndecan binding protein)
- SMPD3 (sphingomyelin phosphodiesterase 3)
- SNF8 (SNF8 subunit of ESCRT-II)
- STAM (signal transducing adaptor molecule)
- TSG101 (tumor susceptibility 101)
- VPS4A (vacuolar protein sorting 4 homolog A)
- VPS4B (vacuolar protein sorting 4 homolog B)
